Organism: Mus musculus
Source: TFLink, small- and large-scale evidence

Targets (426):
5730596B20Rik, Acad11, Actn4, Adam12, Adamts5, Adh4, Adh6b, Adipor2, Agk, Ajuba, Aktip, Alg9, Alpk1, Alyref2, Angel1, Ank2, Ankrd13a, Ano4, Anp32a, Apcs, Aqp9, Arfgef1, Arg1, Arhgap28, Arhgap8,
Arhgef9, Arid4a, Arpp19, Asic5, Ass1, Atf6, Atxn7l1, Atxn7l3b, Auts2, Baalc, Bbs2, BC034090, Bco1, Bfsp2, Bhlhe22, Bhmt, Bnc2, Bpifb3, Btf3l4, Cables1, Cacna1b, Cacna2d2, Camk2d, Camk4, Ccdc171,
Ccdc174, Ccdc60, Ccng2, Ccnl1, Cct5, Cdca7, Cdcp2, Cdh6, Cdhr3, Cdk14, Cdnf, Celf3, Cep112, Cers6, Cfap126, Cfap61, Chrna4, Clasp1, Clcn3, Clk4, Clrn1, Clvs1, Cmtr1, Cnr1, Cntn5,
Cntn6, Cobll1, Coq10a, Cox20, Cpa6, Cpsf4l, Crp, Csrnp3, Ctps1, Cttnbp2, Cux1, Cux2, Cyp4f17, D3Ertd751e, Dab1, Dapk2, Dcdc2a, Dct, Ddc, Dennd1b, Dhx40, Dll1, Dnah5, Dnajc1, Dnmt3a,
Dpp4, Dthd1, Dynll1, E030025P04Rik, E4f1, Echdc1, Efnb2, Eif4e3, Elavl4, Elmo2, Emid1, Enox2, Enpp3, Eps8, Ercc5, Ermap, Esco1, Etfb, Exoc1l, Exoc4, Fam110a, Fam110b, Fam110d, Fam13c, Fam181a,
Fbxw7, Fer1l6, Fgfr2, Fggy, Fpgs, Fryl, Fzd10, Garre1, Gcnt2, Gm10643, Gm10645, Gm11146, Gm11168, Gm12689, Gm17268, Gm20696, Gm28308, Gm4791, Gm5127, Gnat3, Gnb1, Gnb5, Gng2, Got2, Gpm6a,
Grhl2, Gsk3a, Gsto2, Gtf2f2, Gtpbp1, H60b, Hat1, Hdac4, Hdac9, Hdx, Hes3, Hmgn2, Hmgn3, Hoxa2, Hoxa3, Hoxa5, Hoxb3, Hoxb5, Hoxb7, Hoxb8, Hoxb9, Hoxc4, Hoxc6, Hoxd3, Hoxd4,
Hpgd, Hsdl2, Il1rn, Ing3, Insc, Iqsec1, Izumo1, Jarid2, Jazf1, Kcnip2, Kcnv2, Khdc4, Klhl1, Klhl35, Klhl5, Kmt5a, Krt13, Krt9, Larp1b, Lars2, Ldlrad3, Lgr4, Lin28b, Lingo2, Lman1,
Lmo3, Lpl, Lrba, Lrig1, Lrmda, Lrrtm2, Lta4h, LTO1, Map3k4, Mapk1, Marchf3, Marcks, Med13l, Megf11, Meig1, Meis1, Meis2, Meis3, Mfhas1, Micu3, Mkrn1, Mmp9, Mn1, Mpp3, Mpped2,
Mpzl3, Mrm2, Mrpl33, Mrps33, Mrtfb, Mtarc1, Mtnr1a, Mybpc1, Mycl, Myo10, Myt1, Nacc2, Nbea, Ncam1, Ncstn, Ndst4, Nepn, Nf2, Nfasc, Ngdn, Ngef, Nhlh2, Nkx6-3, Nmnat3, Npepl1,
Nploc4, Npsr1, Nr2f1, Nrarp, Nudt1, Nudt4, Nyap2, Oacyl, Otud7a, Oxnad1, P2rx3, P4ha3, Palld, Papola, Parva, Pax6, Pbx3, Pcdhgc4, Pde10a, Pde9a, Pdzrn4, Pgbd5, Pgm2, Phyhipl, Pik3r1,
Pkd2l1, Pla2g2d, Pla2g2e, Plch1, Plch2, Plxna2, Pold1, Postn, Ppip5k2, Prdm13, Prdm8, Prex2, Prpsap1, Prrx1, Psd3, Ptger2, Ptpn6, Ptprc, Ptprg, Ptprr, Rab15, Rabl6, Rad23a, Raet1e, Ranbp17,
Rapgef2, Rapgef6, Rasa1, Rasal2, Rasgrp2, Rbm25, Rbm5, Rcan2, Reep3, Reln, Rgma, Rgs8, Rhob, Rhobtb1, Ror2, Rora, Rpgrip1, Rufy3, Runx1t1, Sc5d, Schip1, Sec24d, Sec61a2, Selenof, Sema3a,
Serpinb13, Sez6, Sfxn5, Sgpp1, Shisa3, Shroom2, Sipa1l3, Skida1, Slamf8, Slc18a1, Slc1a1, Slc1a2, Slc25a39, Slc26a5, Slc31a2, Slc35f5, Slc37a3, Slc5a12, Slc9a6, Slit2, Slit3, Smad3, Sos1, Spock2, Spp2,
Sptlc2, Srbd1, Srgap2, Srsf9, St18, Stam, Steap3, Stk33, Stk39, Stra6l, Suco, Sumf1, Taar2, Taf3, Tbce, Tcea1, Tcf12, Tcf4, Tcim, Tcte2, Tenm3, Tfpi, Tfrc, Tgif1, Tle3,
Tmem178, Tmem178b, Tmem65, Tmem87b, Tmem97, Tmtc2, Tnfsf13b, Tnks2, Topbp1, Tox, Tpm3, Trmu, Tro, Trp53bp1, Tsga13, Tshz1, Tshz2, Tspan5, Tstd2, Ttc8, Tti2, Ttll11, Tyw5, Ubl3, Ubp1,
Unc13b, Uts2b, Vapb, Vipas39, Vrk3, Vwa8, Wdr6, Wdr95, Wipf1, Wwp1, Ypel1, Zar1, Zbtb18, Zbtb20, Zc3h11a, Zeb2, Zfp407, Zfp423, Zfp473, Zfp664, Zfp672, Zfp710, Zfp945, Zfp949, Zmat1,
Zmat4

Transcription factor: Hoxc9 (homeobox C9)
